# germ cell proliferation (GO:0036093)

Organism: Drosophila melanogaster
Source: FlyEnrichr library GO Biological Process GeneRIF Predicted zscore
Set type: genes predicted for the term from their co-expression with genes already linked to it

Genes (60):
CG6927, Tao, smg, Ptp61F, Cbl, mtrm, lok, gwl, gnu, CycE, alphaTub67C, SuUR, CycD, pea, ago, Mad, otu, Nek2, Cdk2, mbt, Top1, elg1, Hpf1, gus, CycA,
for, Cdk1, cav, cact, dco, Larp7, Fign, retn, rdx, Pxt, Srrm1, Grip71, gcl, Cenp-C, Cul1, mol, Sfmbt, me31B, Mcm10, fzy, ebi, Ada2b, Apc2, hb, Cdc6,
Nop60B, Jabba, phr6-4, msl-1, Drep2, grp, Tl, dup, SoYb, polybromo
